# purine nucleobase metabolic process (GO:0006144)

Organism: Saccharomyces cerevisiae
Source: YeastEnrichr library GO Biological Process 2018
Set type: genes annotated to a Gene Ontology biological process

Genes (12):
- SER1 (O-phospho-L-serine:2-oxoglutarate transaminase)
- MTD1 (methylenetetrahydrofolate dehydrogenase (NAD(+)))
- ADO1 (adenosine kinase)
- MIS1 (trifunctional formate-tetrahydrofolate ligase/methenyltetrahydrofolate cyclohydrolase/methylenetetrahydrofolate dehydrogenase MIS1)
- ADE3 (trifunctional formate-tetrahydrofolate ligase/methenyltetrahydrofolate cyclohydrolase/methylenetetrahydrofolate dehydrogenase ADE3)
- DAL1 (allantoinase)
- GUD1 (guanine deaminase)
- ADE2 (phosphoribosylaminoimidazole carboxylase ADE2)
- ADE5
- HPT1 (hypoxanthine phosphoribosyltransferase)
- PHO2 (Pho2p)
- XPT1 (xanthine phosphoribosyltransferase)
